Disease: Woodhouse-Sakati syndrome
Species: Homo sapiens
Database: Alliance of Genome Resources disease annotations
Description: A syndrome characterized by hypogonadism, alopecia, diabetes mellitus, intellectual deficit and extrapyramidal signs with choreoathetoid movements and dystonia that has material basis in homozygous or compound heterozygous mutation in the DCAF17 gene on chromosome 2q31.1.
Identifier: DOID:0112264
Synonyms: diabetes-hypogonadism-deafness-intellectual disability syndrome; diabetes-hypogonadism-hearing loss-intellectual disability syndrome; hypogonadism, alopecia, diabetes mellitus, mental retardation, and extrapyramidal syndrome; hypogonadism, alopecia, diabetes mellitus, mental retardation, deafness, and extrapyramidal syndrome; progressive extrapyramidal disorder with primary hypogonadism, mental retardation, alopecia; progressive extrapyramidal disorder with primary hypogonadism, mental retardation, and alopecia
Parent terms: is a autosomal recessive disease; is a intellectual disability; is a hypogonadism; is a syndrome; is a basal ganglia disease; is a Cardiac Arrhythmias; is a diabetes mellitus; is a alopecia
Evidence codes: IAGP association of genotype and phenotype

Associated genes (1):
- DCAF17 (DDB1 and CUL4 associated factor 17): implicated, IAGP
